misoriented mitotic spindle
Schizosaccharomyces pombe, PomBase single-locus phenotype annotations

A physical cellular phenotype observed in the vegetative growth phase of the life cycle in which the mitotic spindle is assembled in an incorrect orientation. Normally, the spindle is parallel to the long axis of the cell.

Identifier: FYPO:0007388
Synonyms: abnormal mitotic spindle orientation; misoriented mitotic spindle during vegetative growth
Parent terms: is a abnormal mitotic spindle
Child terms with annotated genes: transiently misoriented mitotic spindle (1)

Genes whose perturbation gives this phenotype (4):
- tea1 (cell end marker Tea1): tea1delta (deletion, microscopy) PMID:18495844
- mto1 (gamma tubulin complex linker Mto1): mto1delta (deletion, microscopy) PMID:18562692; mto1delta (deletion, microscopy) PMID:18495844
- orb6 (serine/threonine protein kinase Orb6): orb6-25 (unknown, Not assayed or wild type, microscopy) PMID:18495844
- pab1 (serine/threonine protein phosphatase PP2A regulatory subunit B-55 Pab1): pab1-4 (unknown, Not assayed or wild type, microscopy) PMID:20876564
